CXorf51A (Homo sapiens): relations recorded in curated interaction databases

CXorf51A interacts with AP2M1 (BioGRID) [PMID 32296183].